ABC-type sterol transporter activity
Gallus gallus, Gene Ontology annotations

Enables the transfer of a solute or solutes from one side of a membrane to the other according to the reaction: ATP + H2O + sterol(in) = ADP + phosphate + sterol(out).

Identifier: GO:0034041
Parent terms: is a ATPase-coupled lipid transmembrane transporter activity; is a ABC-type transporter activity
Aspect: molecular function
Evidence codes: IBA biological aspect of ancestor; IEA electronic annotation

Genes annotated directly (2):
- ABCG1 (ATP binding cassette subfamily G member 1): enables, IBA; IEA
- ABCG4 (ATP binding cassette subfamily G member 4): enables, IBA; IEA
